Organism: Homo sapiens
Source: Enrichr library Human Phenotype Ontology
Set type: genes associated with a phenotype
Resource: http://www.human-phenotype-ontology.org/

Genes (9):
- PIGL (phosphatidylinositol glycan anchor biosynthesis class L)
- NSD1 (nuclear receptor binding SET domain protein 1)
- INSR (insulin receptor)
- ASNS (asparagine synthetase (glutamine-hydrolyzing))
- RNU4ATAC (RNA, U4atac small nuclear)
- UPF3B (UPF3B regulator of nonsense mediated mRNA decay)
- AGPAT2 (1-acylglycerol-3-phosphate O-acyltransferase 2)
- BSCL2 (BSCL2 lipid droplet biogenesis associated, seipin)
- FLNA (filamin A)

Gene set: Long foot (HP:0001833)
